Organism: Danio rerio
Source: Gene Ontology annotations
Aspect: molecular function
Evidence codes: IEA electronic annotation; ISS sequence or structural similarity

Genes annotated directly (4):
- hacd3 (3-hydroxyacyl-CoA dehydratase 3): enables, IEA; ISS
- hacd2 (3-hydroxyacyl-CoA dehydratase 2): enables, IEA
- hacd4 (3-hydroxyacyl-CoA dehydratase 4): enables, IEA
- hacd1 (3-hydroxyacyl-CoA dehydratase 1): enables, IEA

GO term: very-long-chain (3R)-3-hydroxyacyl-CoA dehydratase activity
Catalysis of the reaction: a very-long-chain (3R)-3-hydroxyacyl-CoA = H2O + a very-long-chain (2E)-enoyl-CoA. This reaction is the third (dehydration) step of the four-step fatty acid elongation cycle in the endoplasmic reticulum that extends fatty acids of C-16 or longer with an additional 2-C unit.
Identifier: GO:0102158
Synonyms: very-long-chain 3-hydroxyacyl-CoA dehydratase activity
Parent terms: is a (2E)-enoyl-CoA hydratase activity
